Organism: Homo sapiens
Source: Gene Ontology annotations
Aspect: biological process
Evidence codes: IMP mutant phenotype; TAS traceable author statement

Genes annotated directly (3):
- GGCX (gamma-glutamyl carboxylase): involved in, TAS
- VKORC1 (vitamin K epoxide reductase complex subunit 1): involved in, IMP PMID:20978134
- VKORC1L1 (vitamin K epoxide reductase complex subunit 1L1): involved in, IMP PMID:24532791

GO term: peptidyl-glutamic acid carboxylation
The gamma-carboxylation of peptidyl-glutamic acid; catalyzed by the vitamin K dependent gamma-glutamyl carboxylase.
Identifier: GO:0017187
Parent terms: is a peptidyl-glutamic acid modification; is a protein carboxylation
